Relations of Homo sapiens PIP5K1C in curated interaction databases, through Pathway Commons

PIP5K1C interacts with AKT1 (BioGRID) [PMID 26149501]; AKT2 (BioGRID) [PMID 26149501]; AP1B1 (HPRD) [PMID 17290217]; AP2A2 (BioGRID) [PMID 20435073]; AP2B1 (BioGRID/HPRD) [PMID 17290217, 20435073]; ARF6 (BioGRID/HPRD) [PMID 12847086, 16413285]; ARHGEF1 (IntAct/BioGRID) [PMID 32203420]; ATG14 (BioGRID) [PMID 27621469]; BTK (HPRD) [PMID 14614854, 15046600]; CDH1 (BioGRID) [PMID 22375065, 22850631]; CDK1 (BioGRID) [PMID 15738269]; CDK5 (BioGRID/HPRD) [PMID 15738269, 17290217]; COQ2 (IntAct/BioGRID) [PMID 29128334]; DPP4 (BioGRID) [PMID 34709727]; HDHD2 (HPRD) [PMID 16169070]; IQGAP1 (IntAct) [PMID 23982733]; ITGB1 (BioGRID) [PMID 12782621]; ITGB3 (IntAct) [PMID 35044719]; LAPTM4B (BioGRID) [PMID 25588945]; LARP7 (BioGRID) [PMID 29845934]; LRP2 (HPRD) [PMID 10827173]; MAPT (IntAct) [PMID 35063084]; MOV10 (BioGRID) [PMID 22658674]; NEDD4 (BioGRID) [PMID 27557663]; NYAP1 (IntAct) [PMID 35044719].
PIP5K1C interacts with PGBD5 (BioGRID) [PMID 35271311]; PIK3CA (IntAct) [PMID 34591642]; PIP5K1A (IntAct/BioGRID) [PMID 26186194, 28514442]; PIP5K1P1 (BioGRID) [PMID 33961781]; PIP5KL1 (BioGRID) [PMID 14701839]; PKD1 (BioGRID) [PMID 27775029]; RABGGTB (IntAct/BioGRID) [PMID 26186194, 28514442, 33961781]; RAC1 (BioGRID) [PMID 31871319]; RHOF (BioGRID) [PMID 31871319]; RHOJ (BioGRID) [PMID 31871319]; SMURF1 (BioGRID) [PMID 28581524]; SNX4 (BioGRID) [PMID 35271311]; SNX5 (BioGRID) [PMID 23602387, 25588945]; SOAT1 (IntAct/BioGRID) [PMID 29128334]; SRC (BioGRID) [PMID 14691141]; TLN1 (IntAct/BioGRID) [PMID 14691141, 15738269, 23572508, 26149501, 27775029, 35044719]; TLN2 (BioGRID/HPRD) [PMID 12422219]; TOP3B (BioGRID) [PMID 35748872]; TP53 (BioGRID) [PMID 32807901]; TPTE (IntAct) [PMID 35044719]; UBC (BioGRID) [PMID 23572508]; VAV1 (IntAct/BioGRID) [PMID 32203420]; VDAC1 (IntAct/BioGRID) [PMID 29128334]; ZRANB1 (BioGRID) [PMID 35944360].